# endothelial cell of artery, main bronchus

Organism: Homo sapiens
Source: Human Reference Atlas ASCT+B tables
Organ: main bronchus

Gene markers (9):
GJA5, BMX, ECSCR, CLEC14A, NOTCH4, DKK2, CLDN5, IGFBP3, EFNB2

Protein markers (3):
- EFNB2 (ephrin B2)
- PECAM1 (platelet and endothelial cell adhesion molecule 1)
- VWF (von Willebrand factor)

Located in: respiratory system arterial endothelium
